# acetyl-CoA metabolic process

Organism: Mus musculus
Source: miEAA, miRPathDB GO Biological process mature

microRNAs (5):
mmu-miR-151-5p, mmu-miR-1936, mmu-miR-3074-2-3p, mmu-miR-5110, mmu-miR-697
